Set: Endothelial cell - Skin
Species: Homo sapiens
Database: Enrichr library HuBMAP ASCTplusB augmented 2022
Set type: marker genes of a cell type
Resource: https://hubmapconsortium.github.io/ccf-asct-reporter/

Genes (102):
ACKR1, ADGRF5, ANGPT2, AOC3, APLNR, APOBR, ARHGAP30, ARHGEF15, AVPR1A, BCL6B, BTK, BTNL9, C1QA, C1QB, C1QC, CCL14, CCL21, CCR1, CD163, CD209, CD34, CD93, CDH5, CLDN5, CLEC10A,
CLEC1A, CP, CSF1R, CSF3R, CTSG, CYBB, CYTH4, DIPK2B, DOC2B, ECSCR, EMCN, ERG, ESAM, F13A1, FAM110D, FCER1G, FCGR2B, FGD2, FGD5, FGL2, FOLR2, FPR3, GIMAP1, GIMAP4, GIMAP5,
GIMAP6, GIMAP8, GJA4, GPR34, HAVCR2, HCK, HLA-DOA, IRF8, ITGAM, ITGAX, LAIR1, LILRB2, LILRB4, LILRB5, LRRC25, LYVE1, LYZ, MMRN1, MNDA, MPEG1, MRC1, MS4A2, MS4A4A, MS4A6A, MS4A7,
MYCT1, NCKAP1L, NFAM1, P2RY13, PDE1B, PECAM1, PLEK, PLVAP, RAMP3, RNASE1, SCARF1, SELP, SEMA3G, SHE, SIGLEC1, SLCO2B1, SNX20, SOX17, SPARCL1, STAB1, TAL1, TIE1, TMEM273, TPSB2, VSIG4,
VWF, ZNF366
